# Norovirus Hu/Norwalk/10378/2010/VNM capsid protein VP1 (gene: VP1)

Organism: Homo sapiens
Source: Enrichr library Virus-Host PPI P-HIPSTer 2020
Set type: human proteins that interact, or are predicted to interact, with a virus or viral protein
Resource: http://phipster.org/

Genes (56):
AP2A1, APP, ARHGEF4, ATM, B2M, BAG3, BRCA1, CD8A, CDK2, CTNNB1, EGFR, ELAVL1, ENO1, EP300, ERBB2, ERBB3, EZR, FLNA, FN1, GRB2, GRK2, HLA-A, IGSF8, ITGA4, KIR3DS1,
LGALS1, LILRB1, LILRB2, MSN, NFKB1, NPM1, PFAS, PIK3R1, PSMB6, RELA, SFN, SQSTM1, SRC, STAT1, STAT3, SUMO1, SUMO2, TARS1, TERF1, TERF2, THBS1, TRIM21, UBC, UBD, VCAM1,
YWHAB, YWHAE, YWHAG, YWHAH, YWHAQ, YWHAZ
